# positive regulation of arachidonate secretion

Organism: Sus scrofa
Source: Gene Ontology annotations
Aspect: biological process
Evidence codes: IEA electronic annotation

Any process that increases the rate, frequency, or extent of arachidonic acid secretion, the controlled release of arachidonic acid from a cell or a tissue.

Genes annotated directly (3):
- AVPR1B (vasopressin receptor 1B): involved in, IEA
- MIF (macrophage migration inhibitory factor): involved in, IEA
- PLA2R1 (phospholipase A2 receptor 1): involved in, IEA

Identifier: GO:0090238
Synonyms: positive regulation of arachidonic acid secretion
Parent terms: is a positive regulation of icosanoid secretion; is a regulation of arachidonate secretion
Regulates: positively regulates arachidonate secretion
